cell dedifferentiation
Xenopus tropicalis, Gene Ontology annotations

The process in which a specialized cell loses the structural or functional features that characterize it in the mature organism, or some other relatively stable phase of the organism's life history. Under certain conditions, these cells can revert back to the features of the stem cells that were their ancestors.

Identifier: GO:0043697
Parent terms: is a dedifferentiation; is a cellular developmental process
Aspect: biological process
Evidence codes: IEA electronic annotation

Genes annotated directly (1):
- cdk6 (cyclin-dependent kinase 6): acts upstream of or within, IEA
